# lch5 ligament attachment cell

Organism: Drosophila melanogaster
Source: FlyBase phenotype annotations (phenotypic class, or the anatomical structure affected)

A cell that anchors all five scolopidial ligament cells of abdominal lateral pentascolopidial chordotonal organ lch5 to the cuticle (Halachmi et al., 2016). There is one of these per lch5 organ (Halachmi et al., 2016).

Genes whose perturbation gives this phenotype (4):
- abd-A (abdominal A): abd-A<D24> PMID:15296720
- gcm (glial cells missing): gcm<N7-4> (embryonic stage 16) PMID:15296720
- rho (rhomboid): rho<PΔ38> PMID:15296720
- spi (spitz): spi<3> PMID:15296720

Identifier: FBbt:00006021
Parent terms: is a sensory organ cell; part of abdominal lateral pentascolopidial chordotonal organ lch5
